Organism: Saccharomyces cerevisiae S288C
Source: Saccharomyces Genome Database phenotype annotations

Genes whose perturbation gives this phenotype (1):
- PMC1 (calcium-transporting ATPase PMC1): null, classical genetics, increase in the number of TUNEL positive cells compared to wildtype PMID:21698264

Phenotype: apoptosis: increased (aluminium(3+))
Parent terms: is a apoptosis: increased
